Organism: Xenopus laevis
Source: Xenbase phenotype annotations

Genes whose perturbation gives this phenotype (6):
- epha4.S (EPH receptor A4 S homeolog): morpholino injection PMID:27993984
- sipa1l3.S (signal induced proliferation associated 1 like 3 S homeolog): morpholino injection PMID:27993984
- smarca5.L (SNF2 related chromatin remodeling ATPase 5 L homeolog): morpholino injection PMID:16169710
- smarca5.S (SNF2 related chromatin remodeling ATPase 5 S homeolog): morpholino injection PMID:16169710
- epha4.L (EPH receptor A4 L homeolog): morpholino injection PMID:27993984
- sipa1l3.L (signal induced proliferation associated 1 like 3 L homeolog): morpholino injection PMID:27993984

Phenotype: abnormal retina morphology
Any unspecified morphological anomaly of the retina, such as, for example, abnormal shape or colour.
Identifier: XPO:0102117
Synonyms: abnormal morphology of retina
